O6-methyl-dGTP hydrolase activity
Mus musculus, Gene Ontology annotations

Catalysis of the reaction O6-methyl-dGTP + H2O = O6-methyl-dGMP + diphosphate + H+.

Identifier: GO:0106433
Parent terms: is a hydrolase activity, acting on acid anhydrides, in phosphorus-containing anhydrides
Aspect: molecular function
Evidence codes: EXP inferred from experiment; IEA electronic annotation; ISO sequence orthology

Genes annotated directly (1):
- Nudt1 (nudix hydrolase 1): enables, EXP PMID:30304478; ISO; IEA
